Organism: Homo sapiens
Source: DisGeNET, all sources
Class: Disease or Syndrome

Score 0.3 or more (18):
TACR3, GNRHR, GNRH1, TAC3, NR0B1, LHB, FSHB, KISS1R, LEP, NR5A1, KISS1, LEPR, PRL, CYP19A1, CGB3, CYP17A1, POLD1, SLC29A3

Score 0.1 to 0.3 (119):
- CSHL1 (chorionic somatomammotropin hormone like 1)
- FGFR1 (fibroblast growth factor receptor 1)
- GHRH (growth hormone releasing hormone)
- SOX2 (SRY-box transcription factor 2)
- ANOS1 (anosmin 1)
- POLR3A (RNA polymerase III subunit A)
- PROKR2 (prokineticin receptor 2)
- FGF8 (fibroblast growth factor 8)
- PROP1 (PROP paired-like homeobox 1)
- CHD7 (chromodomain helicase DNA binding protein 7)
- PROK2 (prokineticin 2)
- POLR3B (RNA polymerase III subunit B)
- PNPLA6 (patatin like domain 6, lysophospholipase)
- AXL (AXL receptor tyrosine kinase)
- TYMP (thymidine phosphorylase)
- GJB2 (gap junction protein beta 2)
- NDN (necdin, MAGE family member)
- SRY (sex determining region Y)
- FGF17 (fibroblast growth factor 17)
- HS6ST1 (heparan sulfate 6-O-sulfotransferase 1)
- SEMA3A (semaphorin 3A)
- NSMF (NMDA receptor synaptonuclear signaling and neuronal migration factor)
- RNF216 (ring finger protein 216)
- WDR11 (WD repeat domain 11)
- CCDC141 (coiled-coil domain containing 141)
- ANK1 (ankyrin 1)
- BMP2 (bone morphogenetic protein 2)
- BRAF (B-Raf proto-oncogene, serine/threonine kinase)
- CTNNB1 (catenin beta 1)
- DCC (DCC netrin 1 receptor)
- DMRT1 (doublesex and mab-3 related transcription factor 1)
- DUSP6 (dual specificity phosphatase 6)
- ELN (elastin)
- GLI2 (GLI family zinc finger 2)
- GTF2I (general transcription factor IIi)
- HFE (homeostatic iron regulator)
- HSD17B3 (hydroxysteroid 17-beta dehydrogenase 3)
- SNHG14 (small nucleolar RNA host gene 14)
- KRAS (KRas proto-oncogene, GTPase)
- LIMK1 (LIM domain kinase 1)
- LMNA (lamin A/C)
- MAP3K1 (mitogen-activated protein kinase kinase kinase 1)
- MEN1 (menin 1)
- NF2 (NF2, moesin-ezrin-radixin like (MERLIN) tumor suppressor)
- NRAS (NRAS proto-oncogene, GTPase)
- SIX6 (SIX homeobox 6)
- OTX2 (orthodenticle homeobox 2)
- PCSK1 (proprotein convertase subtilisin/kexin type 1)
- PDGFB (platelet derived growth factor subunit B)
- PMM2 (phosphomannomutase 2)
- POLG (DNA polymerase gamma, catalytic subunit)
- POU1F1 (POU class 1 homeobox 1)
- PTCH1 (patched 1)
- PTPN11 (protein tyrosine phosphatase non-receptor type 11)
- RAD51 (RAD51 recombinase)
- RAF1 (Raf-1 proto-oncogene, serine/threonine kinase)
- RASA2 (RAS p21 protein activator 2)
- REV3L (REV3 like, DNA directed polymerase zeta catalytic subunit)
- RFC2 (replication factor C subunit 2)
- RIT1 (Ras like without CAAX 1)
- BRD2 (bromodomain containing 2)
- RRAS (RAS related)
- SMARCB1 (SWI/SNF related BAF chromatin remodeling complex subunit B1)
- SNRPN (small nuclear ribonucleoprotein polypeptide N)
- SOS1 (SOS Ras/Rac guanine nucleotide exchange factor 1)
- SOS2 (SOS Ras/Rho guanine nucleotide exchange factor 2)
- SOX3 (SRY-box transcription factor 3)
- SOX9 (SRY-box transcription factor 9)
- SOX10 (SRY-box transcription factor 10)
- TFR2 (transferrin receptor 2)
- CLIP2 (CAP-Gly domain containing linker protein 2)
- WT1 (WT1 transcription factor)
- MKRN3 (makorin ring finger protein 3)
- LZTR1 (leucine zipper like post translational regulator 1)
- TP63 (tumor protein p63)
- PTCH2 (patched 2)
- HESX1 (HESX homeobox 1)
- HERC2 (HECT and RLD domain containing E3 ubiquitin protein ligase 2)
- BAZ1B (bromodomain adjacent to zinc finger domain 1B)
- AIP (AHR interacting HSP90 co-chaperone)
- CTDP1 (CTD phosphatase 1)
- NTN1 (netrin 1)
- GTF2IRD1 (GTF2I repeat domain containing 1)
- SEMA3E (semaphorin 3E)
- SRA1 (steroid receptor RNA activator 1)
- MKRN3-AS1 (MKRN3 antisense RNA 1)
- DNAL4 (dynein axonemal light chain 4)
- ZMPSTE24 (zinc metallopeptidase STE24)
- MRAS (muscle RAS oncogene homolog)
- RAB3GAP1 (RAB3 GTPase activating protein catalytic subunit 1)
- PLXND1 (plexin D1)
- KAT6B (lysine acetyltransferase 6B)
- NPAP1 (nuclear pore associated protein 1)
- FLRT3 (fibronectin leucine rich transmembrane protein 3)
- RAB3GAP2 (RAB3 GTPase activating non-catalytic protein subunit 2)
- TBL2 (transducin beta like 2)
- RRM2B (ribonucleotide reductase regulatory TP53 inducible subunit M2B)
- DHH (desert hedgehog signaling molecule)
- SUFU (SUFU negative regulator of hedgehog signaling)
- MAGEL2 (MAGE family member L2)
- IL17RD (interleukin 17 receptor D)
- RBM28 (RNA binding motif protein 28)
- HDAC8 (histone deacetylase 8)
- CDH23 (cadherin related 23)
- DCAF17 (DDB1 and CUL4 associated factor 17)
- SPRY4 (sprouty RTK signaling antagonist 4)
- LAS1L (LAS1 like ribosome biogenesis factor)
- GPR101 (G protein-coupled receptor 101)
- CBX2 (chromobox 2)
- LHX4 (LIM homeobox 4)
- A2ML1 (alpha-2-macroglobulin like 1)
- PWAR1 (Prader Willi/Angelman region RNA 1)
- HJV (hemojuvelin BMP co-receptor)
- SNORD115-1 (small nucleolar RNA, C/D box 115-1)
- FEZF1 (FEZ family zinc finger 1)
- UBA6-DT (UBA6 divergent transcript)
- PWRN1 (Prader-Willi region non-protein coding RNA 1)
- SNORD116-1 (small nucleolar RNA, C/D box 116-1)
- RNU4ATAC (RNA, U4atac small nuclear)

Score below 0.1, mostly text-mined (41):
AR GH1 ESRRB GK MPZ SERPINA4 PMP22 SHBG VDR ADH5 AMH CPE CTLA4 DAZ1 S1PR1 FGF2 FGF3 FGF9 FGF10 MSTN IGF1 MC4R NGF NT5E PRKN
POMC S100A4 STAR TYRO3 PDE5A BECN1 NRP2 NRP1 SCO2 TUBB3 CD274 NEUROG3 MUL1 CBLL2 GGN IGSF10

Disease: Hypogonadotropic hypogonadism
UMLS: C0271623
